Organism: Mus musculus
Source: Alliance of Genome Resources disease annotations
Evidence codes: IEA electronic annotation

Associated genes (1):
- Pomgnt1 (protein O-linked mannose beta 1,2-N-acetylglucosaminyltransferase): implicated via orthology, IEA based on POMGNT1 (Hsa)

Disease: retinitis pigmentosa 76
A retinitis pigmentosa that has material basis in homozygous or compound heterozygous mutation in the POMGNT1 gene on chromosome 1p34.
Identifier: DOID:0061103
Synonyms: RP76
Parent terms: is a autosomal recessive disease; is a retinitis pigmentosa
